Organism: Homo sapiens
Source: miEAA, miRTarBase mature

microRNAs (2):
hsa-miR-16-5p hsa-miR-335-5p

microRNA set: FSCN2
